Organism: Homo sapiens
Source: DSigDB
Evidence: text mining of abstracts

Genes named with it (7):
- ACP1 (acid phosphatase 1): PMID 22617457, 21894374, 23077586, 21785724, 24983822, 23989619
- ATP1B1 (ATPase Na+/K+ transporting subunit beta 1): PMID 22301886, 24838490, 22476902, 20691655, 21342117
- ATP8A2 (ATPase phospholipid transporting 8A2): PMID 22842458, 24838490, 21157514, 24862274, 22476902, 20691655
- COX8C (cytochrome c oxidase subunit 8C): PMID 22493659, 23032719, 22523247, 22523247, 20632998
- INS (insulin): PMID 23466606, 19533042, 22508583, 22957721, 20377301
- PTPN1 (protein tyrosine phosphatase non-receptor type 1): PMID 24836069, 24836069, 22957721, 22957721, 23283996, 22693688
- STAT3 (signal transducer and activator of transcription 3): PMID 20087863, 20087863, 23283996, 22493659, 23032719

Compound: Sodium orthovanadate
